microRNA set: SQSTM1
Species: Homo sapiens
Database: miEAA, miRTarBase mature

microRNAs (27):
hsa-miR-16-5p, hsa-miR-17-5p, hsa-miR-7153-5p, hsa-miR-146a-5p, hsa-miR-146b-5p, hsa-miR-646, hsa-miR-20a-5p, hsa-miR-8069, hsa-miR-4712-3p, hsa-miR-7161-3p, hsa-miR-484, hsa-miR-548e-5p, hsa-miR-8075, hsa-miR-3925-5p, hsa-miR-3978, hsa-miR-93-5p, hsa-miR-5093, hsa-miR-1252-3p, hsa-miR-7-5p, hsa-miR-106b-5p, hsa-miR-335-5p, hsa-miR-20b-5p, hsa-miR-423-5p, hsa-miR-218-5p, hsa-miR-519d-3p,
hsa-miR-5087, hsa-miR-877-5p
